# FYPO:0010094

Organism: Schizosaccharomyces pombe
Source: PomBase single-locus phenotype annotations

Genes whose perturbation gives this phenotype (10):
- gal10 (UDP-glucose 4-epimerase/aldose 1-epimerase Gal10): gal10delta (deletion, cell growth assay) PMID:42030144
- ght1 (plasma membrane high-affinity glucose:proton symporter Ght1): ght1delta (deletion, cell growth assay) PMID:42030144
- ght2 (plasma membrane glucose/fructose:proton symporter Ght2): ght2delta (deletion, cell growth assay) PMID:42030144
- ght3 (plasma membrane gluconate:proton symporter Ght3): ght3delta (deletion, cell growth assay) PMID:42030144
- ght4 (hexose transporter Ght4): ght4delta (deletion, cell growth assay) PMID:42030144
- ght6 (plasma membrane glucose/fructose:proton symporter Ght6): ght6delta (deletion, cell growth assay) PMID:42030144
- ght7 (hexose transporter Ght7): ght7delta (deletion, cell growth assay) PMID:42030144
- ght8 (hexose transporter Ght8): ght8delta (deletion, cell growth assay) PMID:42030144
- ssn6 (transcriptional corepressor Ssn6): ssn6-AID (fusion_or_chimera, Knockdown, cell growth assay) PMID:42030144
- tgd1 (nucleotide-sugar 4,6-dehydratase): gal102delta (deletion, cell growth assay) PMID:42030144

Identifier: FYPO:0010094
